Organism: Danio rerio
Source: Gene Ontology annotations
Aspect: biological process
Evidence codes: IMP mutant phenotype

Genes annotated directly (1):
- dmrt1 (doublesex and mab-3 related transcription factor 1): acts upstream of or within, IMP PMID:28893856

GO term: male germ cell proliferation
The multiplication or reproduction of male germ cells, resulting in the expansion of a cell population.
Identifier: GO:0002176
Parent terms: is a germ cell proliferation
